Relations of Homo sapiens TTC39C in curated interaction databases, through Pathway Commons

TTC39C interacts with ACAT2 (BioGRID) [PMID 22939629]; HSPB1 (IntAct/BioGRID) [PMID 25277244]; MOV10 (BioGRID) [PMID 22658674]; NXF1 (BioGRID) [PMID 22658674]; RYBP (IntAct/BioGRID) [PMID 34316702]; SHMT2 (BioGRID) [PMID 22658674]; THOP1 (BioGRID) [PMID 22939629]; TMEM43 (BioGRID) [PMID 33961781].